# S1PR1

Organism: Homo sapiens
Source: miEAA, miRTarBase mature

microRNAs (29):
hsa-miR-1236-3p, hsa-miR-125b-1-3p, hsa-miR-148a-3p, hsa-miR-150-5p, hsa-miR-155-5p, hsa-miR-198, hsa-miR-208a-5p, hsa-miR-208b-5p, hsa-miR-2116-3p, hsa-miR-3177-3p, hsa-miR-363-3p, hsa-miR-3675-3p, hsa-miR-3927-5p, hsa-miR-4252, hsa-miR-4691-5p, hsa-miR-4713-5p, hsa-miR-483-3p, hsa-miR-5193, hsa-miR-532-3p, hsa-miR-660-3p, hsa-miR-665, hsa-miR-6749-3p, hsa-miR-6792-3p, hsa-miR-6794-3p, hsa-miR-6807-5p,
hsa-miR-6845-3p, hsa-miR-6881-3p, hsa-miR-7977, hsa-miR-877-3p
